# reductive carboxylate cycle

Organism: Homo sapiens
Source: Harmonizome dataset KEGG Pathways
Set type: pathway
Association: protein-pathway associations from curated pathways
Measurement: association by literature curation

A pathway leading to the fixation of two molecules of CO2 and the production of one molecule of acetyl-CoA; essentially the oxidative TCA cycle running in reverse. Acetyl-CoA is reductively carboxylated to pyruvate, from which all other central metabolites can be formed. Most of the enzymes of reductive and oxidative TCA cycle are shared, with the exception of three key enzymes that allow the cycle to run in reverse: ATP citrate lyase, 2-oxoglutarate:ferredoxin oxidoreductase, and fumarate reductase. 2-oxoglutarate:ferredoxin oxidoreductase catalyzes the carboxylation of succinyl-CoA to 2-oxoglutarate, ATP citrate lyase the ATP-dependent cleavage of citrate to acetyl-CoA and oxaloacetate, and fumarate reductase the reduction of fumarate forming succinate. (Gene Ontology, GO_0019643)

Genes (12):
ACLY ACO1 ACO2 ACSS1 ACSS2 FH IDH1 IDH2 LOC441996 MDH1 MDH2 SUCLA2
